microRNA set: UCHL5
Species: Homo sapiens
Database: miEAA, NPInter mature

microRNAs (29):
hsa-miR-1179, hsa-miR-1224-3p, hsa-miR-1253, hsa-miR-130b-3p, hsa-miR-1322, hsa-miR-144-3p, hsa-miR-188-3p, hsa-miR-2116-3p, hsa-miR-3074-3p, hsa-miR-3122, hsa-miR-3141, hsa-miR-3143, hsa-miR-3153, hsa-miR-330-3p, hsa-miR-335-3p, hsa-miR-34b-3p, hsa-miR-34c-3p, hsa-miR-363-3p, hsa-miR-367-3p, hsa-miR-4315, hsa-miR-4324, hsa-miR-501-3p, hsa-miR-502-3p, hsa-miR-570-3p, hsa-miR-579-3p,
hsa-miR-607, hsa-miR-664a-3p, hsa-miR-762, hsa-miR-889-3p
